Organism: Mus musculus
Source: RegNetwork

Targets (1):
Nap1l2

Regulator: Nap1l3 (nucleosome assembly protein 1-like 3)
